Organism: Homo sapiens
Source: ChEA3 tissue library, heart
Content: genes co-expressed with the factor in samples of this tissue

Co-expressed genes (300):
HOXB5, IGDCC3, SLC39A2, HOXB8, DLX3, ARID3A, TMEM98, PCDH8, TMEM92, BMP4, GATA3, HTR1E, RAD51, CENPW, AGBL5, DLX5, SLC6A15, EME1, ARG2, NAALAD2, CTSV, PRDM6, ANP32B, RIMS2, MIS18A,
SERPINB9, VWA5A, SKP2, CACNG4, TMEM200B, EPSTI1, NPC2, UBE2R2, HDAC2, CMTM7, DLX4, RPL31, APOC1, PCDHA12, RPL41, CDCA4, PITX1, SUMO2, TSPAN6, ERG28, USP27X, SNRPD1, TAC3, SNRPF, NKAIN4,
TMEM97, CTC-359D24.3, PKIB, RPS14, ASIC2, SHTN1, TXNDC17, GID8, PCDHA5, FOXQ1, ABT1, SLC19A1, S100A14, ENY2, KCNH5, DENND1A, HIC2, SRSF12, RPS27A, SNRPB2, GPR87, GULP1, CLDN10, ARL4D, RPS19,
PITX2, SLC25A17, JPT1, PTRHD1, KRT19, RPL37, AMN, MARVELD2, RSPO2, RPL38, RPS23, TRMT112, FZD2, RPL15, KCNK12, SRC, RSPH9, CPN1, RAD9A, NECTIN4, CDK4, NKX2-3, HNRNPA0, OTX2, GINS2,
CENATAC, TBCA, DPP10, GATC, ATP12A, GLCCI1, CENPS-CORT, PRSS16, ERP29, MED15P9, RPA3, RAN, RUMY4, UBE2I, RPL36A, UBA52, ASH2L, SELENOH, RPL35A, SRP72, HUNK, BLOC1S4, RAE1, SLC30A8, SSBP3,
METAP2, RPLP1, CCDC34, SST, UNC93A, CDKN1C, STK24, HPGD, B3GNT4, TVP23A, CTBP2, DLX6, BASP1, TFAP2A, FAM222B, RPS15A, HS3ST3A1, GSTA2, SVBP, RPS2P7, GPR37, QPRT, S1PR5, LSM6, RNF214,
FRZB, RPS28, RPL34, SYCE1L, EPCAM, LSM8, NODAL, NSUN5P2, MYO6, HAND1, CCDC59, PROSER2, WNT16, RPP25, HJURP, KRT8, SET, FAM89A, HNRNPF, KCNH8, ELOVL4, DRC12, LIMD2, TOMM22, HMGB1P5,
SPINT2, TMA16, NUFIP1, ERN2, SUPT3H, HOXA13, MND1, CLUL1, ZWILCH, CDH3, CALY, CXCL14, NSUN5, GPR83, S100Z, RPL37A, P2RY11, RPL10AP6, DOC2A, S100A10, AC009245.3, CNIH4, KIF24, TNFSF15, FOXP3,
RNASEK-C17orf49, PABPC3, LRRC75A, TCEAL9, ZCCHC9, ATP6V1C2, PIN4, CTD-2192J16.22, SH2D7, RHOU, BRF2, DMRTA2, NOL7, DEGS2, SNRPG, HMGA2, CNTD1, RCN2, APOC1P1, CAPN12, CATSPERH, CORO2A, RP11-758I14.3, AHCYL1, LRRC1,
GCC1, GAP43, NACA4P, HPCA, RP11-312J18.5, CCDC74BP1, CDCA8, RPL31P11, MTATP8P1, UGT3A1, EIF5AL1, TTLL4, MNX1, POU5F1B, RPL22, RPS3, NSA2, MCOLN3, NOL4L, TTC22, EGFL8, XKR6, NUTF2, EXOSC8, CCT4,
IL18BP, RPL23AP57, NICOL1, CWC27, FSCN3, RPL14, SMNDC1, ZNF503, RP11-290O12.1, GRIN3B, PFDN4, SHH, CIMIP2A, MMACHC, RSPO4, SLC4A8, MOB3B, RPL36, CELF4, EIF2S2, ELOVL6, TPT1, NGDN, CPZ, MYCBP,
C1orf56, H3-3A, CRH, GS1-393G12.13, CISD2, RP11-468E2.2, AARD, RP11-341N2.5, RHNO1, DDTL, TRIM59, GPR37L1, RP11-356M20.2, SEM1, HINT1, SOX21, XAGE2, SERINC5, GTF2IRD1P1, PRR11, CCNB1, SOWAHA, POLR2E, PLPPR5, RP11-603J24.9

Transcription factor: FOXF1 (forkhead box F1)
